# CDK4 (cyclin dependent kinase 4)

Organism: Homo sapiens
Source: KEA3, mentha library
Content: binding partners from mentha

Interacting proteins (167):
BIRC5 EIF1AX OGFR RELA ZNF335 SORBS1 CUL4B USP17L2 FNIP2 CCND3 FNIP1 SP1 LNX2 ARID4A CAPNS1 H1-3 UBTF JAK3 SENP3 HSPA8 HSP90AB1 DDAH2 ZNFX1 PPP2R1B FOXM1
ZC3H14 SMC3 DUSP9 CDC37 IKZF3 SHOX2 CEP135 CIB1 MYOD1 HOOK1 SMTN CDKN1C ARRB2 GUSB BCL11A ZNF655 DAZAP2 ANKRD12 TARDBP UHRF2 GABARAPL1 E2F4 FKBP5 CCND1 NCOA2
ACTR3B H1-1 OGFRL1 MMS19 TRMT2A CDC6 MTMR8 ANKRA2 NOL12 IQGAP1 SLBP ZNF219 RB1 SNCA CDKN2C ANXA7 TSPYL2 TRAP1 H1-0 WDR77 OTX2 VTN CNOT7 PSMD10 RBL2
MYC PTPN21 RCAN3 GFER PKM UCHL1 PSMA6 INCA1 NUP133 HSP90AA1 TSC2 CDKN2B SMAD2 MARCKS CDKN1B PSMD9 RBL1 PGD CDT1 SERTAD1 IL15RA CDKN2D GLI1 DDIT4L CAMK1
IRF8 APLP1 COPB2 SAP25 CCND2 BAG6 CDKN2A OGDHL TK1 CEBPA UBXN1 DNAJC9 MTMR14 LUC7L2 PTMA PCNA COPS5 NUP155 WDR33 CSTF3 PPP2R1A CDKN1A DBNL RPRM APP
ZBTB16 CUL1 ATP5F1B TMEM126A BRCA1 GEMIN4 ASPM MCM2 PRMT5 LIMK2 EPRS1 YBX3 STUB1 SETDB1 CDK5R1 VTA1 CDK7 MCC MZF1 PPP1CC PPP1CA CDK13 RPL34 POLD1 SMC1A
CCNA2 RFC1 CDK6 SKP1 PTPN1 SMAD3 KLHL32 HMGXB3 MTFP1 VCP COPS6 CUL3 LYN ZNF101 MAPRE2 KSR1 CDC7
